# positive regulation of AMPA receptor activity (GO:2000969)

Organism: Homo sapiens
Source: miEAA, GO Annotations indirect mature

microRNAs (77):
hsa-miR-10a-5p, hsa-miR-122-5p, hsa-miR-125a-3p, hsa-miR-128-1-5p, hsa-miR-128-2-5p, hsa-miR-128-3p, hsa-miR-134-3p, hsa-miR-135a-5p, hsa-miR-135b-5p, hsa-miR-138-5p, hsa-miR-140-3p, hsa-miR-1468-3p, hsa-miR-185-5p, hsa-miR-1914-3p, hsa-miR-19a-3p, hsa-miR-19b-3p, hsa-miR-223-5p, hsa-miR-2467-5p, hsa-miR-297, hsa-miR-299-3p, hsa-miR-3141, hsa-miR-3163, hsa-miR-3184-5p, hsa-miR-3195, hsa-miR-34a-5p,
hsa-miR-34c-5p, hsa-miR-3659, hsa-miR-3688-5p, hsa-miR-378a-5p, hsa-miR-3960, hsa-miR-423-5p, hsa-miR-4467, hsa-miR-4469, hsa-miR-4491, hsa-miR-449a, hsa-miR-449b-5p, hsa-miR-455-5p, hsa-miR-4645-5p, hsa-miR-4657, hsa-miR-4658, hsa-miR-4668-3p, hsa-miR-4673, hsa-miR-4711-3p, hsa-miR-4743-5p, hsa-miR-4786-5p, hsa-miR-511-3p, hsa-miR-5194, hsa-miR-548aj-5p, hsa-miR-548au-3p, hsa-miR-548aw,
hsa-miR-548f-5p, hsa-miR-548g-5p, hsa-miR-548x-5p, hsa-miR-552-3p, hsa-miR-5580-3p, hsa-miR-567, hsa-miR-5693, hsa-miR-574-5p, hsa-miR-615-5p, hsa-miR-6731-5p, hsa-miR-6734-5p, hsa-miR-6738-5p, hsa-miR-6742-5p, hsa-miR-6746-5p, hsa-miR-6781-5p, hsa-miR-6790-5p, hsa-miR-6867-5p, hsa-miR-7106-3p, hsa-miR-7114-5p, hsa-miR-769-5p, hsa-miR-7704, hsa-miR-8072, hsa-miR-8074, hsa-miR-8085, hsa-miR-889-5p,
hsa-miR-891a-3p, hsa-miR-92a-2-5p
